GO term: Fanconi anaemia nuclear complex
Species: Canis lupus familiaris
Database: Gene Ontology annotations
Description: A protein complex composed of the Fanconi anaemia (FA) proteins including A, C, E, G and F (FANCA-F). Functions in the activation of the downstream protein FANCD2 by monoubiquitylation, and is essential for protection against chromosome breakage.
Identifier: GO:0043240
Synonyms: FA complex; FA core complex; FA nuclear complex; Fanconi anaemia complex
Parent terms: is a nuclear protein-containing complex
Aspect: cellular component
Evidence codes: IBA biological aspect of ancestor; IEA electronic annotation

Genes annotated directly (3):
- CENPS (centromere protein S): part of, IBA; IEA
- FAAP20 (FA core complex associated protein 20): part of, IBA; IEA
- CENPX (centromere protein X): part of, IBA; IEA

Genes annotated directly: part of, IEA (5):
FAAP100, FAAP24, FANCC, FANCL, FANCM

Genes annotated directly: part of, IEA; IBA (5):
FANCA, FANCB, FANCE, FANCF, FANCG
